PHOX2B (Homo sapiens): relations recorded in curated interaction databases

PHOX2B interacts with CREBBP (BioGRID) [PMID 19191321]; PRKAB1 (BioGRID) [PMID 31900314].